Organism: Drosophila melanogaster
Source: Gene Ontology annotations
Aspect: molecular function
Evidence codes: IBA biological aspect of ancestor; IDA direct assay; IEA electronic annotation

Genes annotated directly (2):
- CG9541 (uncharacterized protein): enables, IBA
- Cmpk: enables, IDA PMID:14592433; IBA; IEA

GO term: UMP kinase activity
Catalysis of the reaction: ATP + UMP = ADP + UDP.
Identifier: GO:0033862
Parent terms: is a nucleoside monophosphate kinase activity
